Organism: Homo sapiens
Source: Enrichr library lncHUB lncRNA Co-Expression
Set type: genes whose expression correlates most with the named gene across public RNA-seq samples
Resource: https://amp.pharm.mssm.edu/lnchub/

Genes (100):
ARL4D, ADH4, LINC03043, RBMY1F, LCE3D, KNG1, SLC38A4, OR2J1, FAM25C, GLYCTK, RBMY1A1, CT47B1, PAQR9, CT47A4, TUBA3C, VTN, F11, TF, SSX3, MTTP, SSX1, GC, HP, MTHFS, HRG,
GPLD1, OXER1, MAT1A, RTN4RL2, GTSF1, CT47A1, GLS2, ADH1C, SPRR4, RBMY1D, RBMY1E, HAAO, CYP7A1, CT47A8, AGXT, SDSL, SLC38A3, AKR1C4, ADIG, CT47A7, KRT37, CT47A12, CBLN2, RBMY1J, HACL1,
HPR, SELENOV, UGT2B10, RBP4, RBMY1B, RDH16, CFHR5, CT47A5, HSD17B13, KLKB1, ABCB11, ALB, CFHR4, FAM25G, FUOM, ADH1B, MRPL40, CT47A3, SPRYD4, CT47A9, APOC3, FAH, SLC27A5, SEC14L3, CT47A2,
LCE3E, CT47A6, COX7B2, CT47A10, INSIG1, LIPI, PROC, LCE3B, ITIH3, TFR2, PPP4R3C, PFKFB1, NUPR1, LCE3C, DCXR, C6, CT47A11, ADH1A, MKX, SPRR5, SLC2A2, F2, APOH, ST20-MTHFS, CCL16

Set: LINC01899
